microRNA set: CGACGAG
Species: Rattus norvegicus
Database: miEAA, miRBase Seed family mature

microRNAs (1):
- rno-miR-375-5p
